Organism: Homo sapiens
Source: Enrichr library lncHUB lncRNA Co-Expression
Set type: genes whose expression correlates most with the named gene across public RNA-seq samples
Resource: https://amp.pharm.mssm.edu/lnchub/

Genes (100):
UQCC1 DTD1 OR1J1 FAM185A SLC2A8 PLCB4 GPR35 SLC38A5 NANP FARSB CDK12 TIPIN RNF113A EPOP ACTR5 CNBD2 ENOX2 OVOL2 OR1J2 MGME1 TGIF2-RAB5IF SRCIN1 ENTPD6 RPL36A MAGEB5
AHCY POLR3F CPNE7 RBL1 RPL39 NOX1 CCNQ MAGEB17 HSD17B10 GRK7 EEF1B2 ASB9 DKC1 PET117 RPL10 BCS1L MROH8 YAE1 HSPE1 CDX1 ASCL2 NAA20 NXT1 NAA10 STEEP1
LAS1L CPNE1 PROCR SNRPB2 SNX5 MCTS2 AXIN2 CDK5RAP1 RAB5IF TLDC2 RRP9 KAT14 COX19 PDRG1 CDCA7 SEC23B ABCB7 SUV39H1 NKRF CXCL5 APEX2 CAPN10 FBXL20 PLP2 GLRX3
GINS1 CLLU1-AS1 SLC25A5 NRARP CCL24 UTP14A SPACA3 BCAS4 RPL36A-HNRNPH2 INTS10 SPIN2A KRTAP5-1 UBE2A ANO9 RPL19 DTYMK PTGES2 POFUT1 SNRPG CDX2 MED1 STYXL2 EIF2S2 STPG4 IRAK1

Set: LINC02079
